Organism: Homo sapiens
Source: ChEA3 tissue library, muscle
Content: genes co-expressed with the factor in samples of this tissue

Co-expressed genes (300):
CHERP ZNF282 PRCC KRI1 NOC4L DCAF15 TUT1 AAMP PELP1 SMYD5 BCL2L12 TMEM39B ESS2 ZNF777 NCAPH2 CCDC22 NAA80 UBE2M ATP5MF-PTCD1 COASY ERAL1 CCDC124 SAFB TRMT2A PYCR2
PPAN CIZ1 KHK CEP131 TOR2A AUP1 THOP1 CHAF1A ACTR5 XRCC1 RNF167 TBC1D13 RNF220 COPS6 CNOT3 SMPD4 XAB2 PTPN23 YJU2 ADCK2 NELFB TJAP1 TBC1D10B RPA1 HSPBP1
PRPF6 BRPF1 TRMT1 ADPRS DDX54 SF3A1 SSRP1 UBE2J2 MLST8 DUS3L CTB-50L17.10 PIH1D1 SYMPK UBTF CCAR2 GMEB2 RFX1 POLDIP3 CLASRP ARMC7 SETD1A SCAMP3 LHPP USP21 DCTN2
GPS1 SNAPC4 NCOA5 KAT5 RBM42 PMF1-BGLAP EIF1 DNTTIP1 PRPF19 STK32C LENG1 TAB1 RNPEPL1 MRFAP1 BRME1 KLC2 DAZAP1 PEX14 ZNF653 DEAF1 EMD MYBBP1A OCEL1 BAP1 PTOV1
STOML2 DUS1L RNF187 INO80E TCEA2 SZRD1 MEPCE ENTREP3 MAP7D1 RNF25 USP20 SCRIB USP39 TBL3 FUZ TWNK CABLES2 TSNARE1 ZNF384 IMP4 PMVK SGTA GGA3 DMAP1 RUSC1
PKN3 SH3GL1P3 FZR1 UPF1 FBRS KIF17 HNRNPUL2-BSCL2 ZNF446 EXOSC5 SHARPIN CCDC61 CCDC9 UBALD1 RANBP3 TMUB1 RGS14 MCAT TUFM RFXANK IFRD2 FARSA CXXC1 NRBP1 ZNF202 TELO2
STK11IP GTF3C5 RP11-343C2.11 PARD6A ATAD3A TEX264 MBD3 POLRMT CRACDL MON1A SRP68 PPP2R5D TOE1 ZBTB17 TFPT SSNA1 TRABD SF3A2 ZHX1-C8orf76 LRRC23 TMEM161A ERCC3 GPATCH3 UNG KATNB1
CDK11B DHX37 METTL13 CSNK1G2 INPP5E GRK2 SARS2 NTHL1 CTU2 FANCE SCYL1 WBP2 ZMYND19 ANAPC2 SGF29 TTC31 GET3 SGSM3 FBF1 RNPS1 INTS15 TARBP2 MRPL4 SLC2A4RG EDC3
AURKC KPTN PQBP1 LRCH4 ARMC6 WDR25 EPN1 SAC3D1 SLC4A11 TMEM222 RNF126 GRK6 DNM2 ZNF689 EIF2AK1 HMCES PCIF1 TSC2 CPSF4 PDAP1 SYVN1 NUP62 SNX8 RMDN3 GEMIN4
CASC3 HMBS PRMT1 TMEM109 CCDC106 PAF1 MED24 ARPC5L GIT1 ULK3 LONP1 ZNF408 GPX4 CCDC47 GSK3A PRR14 FBRSL1 KHSRP MED16 ILF3 C11orf68 CUEDC2 FAM50A STX4 PSME3
DHX38 UBQLN4 SNRPA BLVRB DCTPP1 TIMM44 VPS37C HIRIP3 EIF4G1 INO80B TAF6 SCAF1 WDR5 WRAP73 QARS DCPS VAC14 PEX11G PRKRIP1 HGH1 MARK2 ELAC2 CNTROB FIZ1 CALM3
MRGBP PPP1R8 EEFSEC NUBP2 ZC3H3 MEN1 MBD6 REXO1 GTPBP3 AXIN1 MCM7 NAA10 TRAPPC1 CCDC97 PPP6R1 ANP32B UCK1 RBM17 KIF22 WDR4 URM1 POLL TMEM175 BRAT1 DOHH

Transcription factor: ZNF212 (zinc finger protein 212)
